# GOMF_STRUCTURAL_CONSTITUENT_OF_PROTEASOME

Organism: Homo sapiens
Source: MSigDB 2026.2.Hs, GO molecular function

structural constituent of proteasome

Members (12):
PSMA1, PSMA2, PSMA3, PSMA4, PSMA5, PSMA6, PSMA7, PSMA8, PSMB1, PSMB2, PSMB3, PSMB4

Exact source: GO:0140756
